GO term: high-density lipoprotein particle
Species: Bos taurus
Database: Gene Ontology annotations
Description: A lipoprotein particle with a high density (typically 1.063-1.21 g/ml) and a diameter of 5-10 nm that contains APOAs and may contain APOCs and APOE; found in blood and carries lipids from body tissues to the liver as part of the reverse cholesterol transport process.
Identifier: GO:0034364
Synonyms: HDL complex; HDL particle; high-density lipoprotein class complex
Parent terms: is a plasma lipoprotein particle
Child terms with annotated genes: spherical high-density lipoprotein particle (5)
Aspect: cellular component
Evidence codes: IBA biological aspect of ancestor; IEA electronic annotation; ISS sequence or structural similarity

Genes annotated directly (5):
- APOA1 (apolipoprotein A1): part of, IEA; IBA
- APOA4 (apolipoprotein A4): part of, IBA; IEA
- APOC4 (apolipoprotein C4): part of, IBA; IEA
- APOE (apolipoprotein E): part of, IBA; IEA; ISS
- PLA2G7 (phospholipase A2 group VII): part of, ISS

Genes annotated directly: part of, IEA (6):
LOC104968478, SAA3, APOA2, APOH, SAA2, APOA5

Further genes annotated to more specific terms (3):
APOC2 APOC3 CLU
